inositol phosphate metabolic pathway
Homo sapiens, Rat Genome Database Pathway Ontology annotations

Those metabolic reactions involved in the synthesis, utilization and/or degradation of inositol phosphate, which represents all of the possible phosphorylated states of inositol. Inositol phosphates have many important cellular functions.

Identifier: PW:0000154
Parent terms: is a carbohydrate metabolic pathway
Evidence codes: EXP inferred from experiment; IEA electronic annotation

Genes annotated directly (3):
- IP6K1 (inositol hexakisphosphate kinase 1): EXP from SMPDB
- NUDT3 (nudix hydrolase 3): EXP from SMPDB
- PPIP5K1 (diphosphoinositol pentakisphosphate kinase 1): EXP from SMPDB

Genes annotated directly: EXP from SMPDB; IEA from KEGG (11):
- ITPKA (inositol-trisphosphate 3-kinase A)
- INPP4B (inositol polyphosphate-4-phosphatase type II B)
- INPP5J (inositol polyphosphate-5-phosphatase J)
- INPP4A (inositol polyphosphate-4-phosphatase type I A)
- IPPK (inositol-pentakisphosphate 2-kinase)
- ISYNA1 (inositol-3-phosphate synthase 1)
- ITPK1 (inositol-tetrakisphosphate 1-kinase)
- INPP1 (inositol polyphosphate-1-phosphatase)
- IMPA1 (inositol monophosphatase 1)
- IPMK (inositol polyphosphate multikinase)
- MINPP1 (multiple inositol-polyphosphate phosphatase 1)

Genes annotated directly: IEA from KEGG (46):
SYNJ2, PTEN, PIK3CB, PI4K2B, INPP5B, PIP5K1C, PLCE1, PI4KB, PIK3C2A, IMPA2, ALDH6A1, PIK3C2B, PLCB2, PIP5KL1, PLCZ1, INPP5K, PIK3CD, PIP4K2B, PIK3C3, PIP4K2C, CDIPT, INPPL1, PIK3CG, MIOX, PLCB1,
PLCD4, SYNJ1, PIP4K2A, TPI1, PLCB4, PLCD3, PIK3CA, OCRL, PIP5K1A, PI4KA, PLCD1, PIP5K1B, PLCG2, PIKFYVE, PLCB3, INPP5A, PLCG1, ITPKB, INPP5E, PIK3C2G, PI4K2A
